Organism: Danio rerio
Source: FishEnrichr library GO Biological Process 2018
Set type: genes annotated to a Gene Ontology biological process

Genes (32):
- abl1 (ABL proto-oncogene 1, non-receptor tyrosine kinase)
- abl2 (ABL proto-oncogene 2, non-receptor tyrosine kinase)
- blk (BLK proto-oncogene, Src family tyrosine kinase)
- btk (Bruton tyrosine kinase)
- csk (C-terminal Src kinase)
- fer (fer tyrosine kinase)
- fes (FES proto-oncogene, tyrosine kinase)
- frk (fyn related Src family tyrosine kinase)
- fyna (FYN proto-oncogene, Src family tyrosine kinase a)
- fynb (FYN proto-oncogene, Src family tyrosine kinase b)
- hck (HCK proto-oncogene, Src family tyrosine kinase)
- itk (IL2 inducible T cell kinase)
- lck (LCK proto-oncogene, Src family tyrosine kinase)
- lyn (LYN proto-oncogene, Src family tyrosine kinase)
- matk (megakaryocyte-associated tyrosine kinase)
- ptk2ab (protein tyrosine kinase 2ab)
- ptk2ba (protein tyrosine kinase 2 beta, a)
- ptk2bb (protein tyrosine kinase 2 beta, b)
- ptk6a (PTK6 protein tyrosine kinase 6a)
- ptk6b (PTK6 protein tyrosine kinase 6b)
- si:ch211-167j9
- si:ch73-206d17
- si:ch73-340m8
- sla1a (Src like adaptor 1a)
- src (SRC proto-oncogene, non-receptor tyrosine kinase)
- srms (src-related kinase lacking C-terminal regulatory tyrosine and N-terminal myristylation sites)
- tec (tec protein tyrosine kinase)
- tnk1 (tyrosine kinase, non-receptor, 1)
- tnk2a (tyrosine kinase, non-receptor, 2a)
- tnk2b (tyrosine kinase, non-receptor, 2b)
- yes1 (YES proto-oncogene 1, Src family tyrosine kinase)
- yrk (Yes-related kinase)

Gene list: peptidyl-tyrosine autophosphorylation (GO:0038083)
